Transcription factor: ZNF672 (zinc finger protein 672)
Species: Homo sapiens
Database: ChEA3 tissue library, heart
Content: genes co-expressed with the factor in samples of this tissue

Co-expressed genes (300):
KAT8, PAK6, AARS2, DAND5, RPAP1, GRAP2, HIRA, EEF1DP4, RP11-1109M24.13, IFNGR2, PDE8B, HNRNPA3P7, RP11-321N4.5, CENPL, MAP3K11, ZNF385D, RP11-894J14.5, MTFR2, PLA2G6, GALNT6, GABRA2, MUC16, HMG20A, METTL16, HOXB4,
IQCB1, KCNV1, ANAPC4, VRK1, GCNT4, METTL3, TRMT5, SETD1B, SPINDOC, MOB3A, ZBTB11, SIPA1, DEF8, CES3, NFATC4, C1RL, PELP1, UQCC1, TSG101, ZDHHC2, PPP2R1B, AP1G2, PLEKHA8, ADGRE5, SHE,
C3orf38, DNAJC5, MAPRE1, TCF25, YTHDF2, DESI1, SPATS2, RALY, CHML, SLC30A4, ANKS6, PRPF31, CPNE1, MARK3, CAPN1, ARL1, YPEL5, TRIM2, MON2, LARP4, NGRN, KLF13, GTF2I, SRSF8, CHFR,
DOCK5, ANPEP, DHX33, NDUFAB1, UBXN4, HRC, EVI5, UBA2, DYM, SETSIP, CUL3, IGF2BP3, PDCD6IP, CLOCK, ROBO1, MAVS, ATXN2L, MAGT1, NPIPA1, TMX3, CA1, RBBP7, NPM1P25, CLK1, ZBTB37,
NPM1P33, E2F4, TUBB2A, ARHGAP35, PRKCSH, LDLR, IRS4, RC3H2, CCT6A, GADD45B, PARP1, ARIH1, PHF3, SRSF11, SNTA1, PTGES2, ATG4D, EIF5B, ENDOG, FASTK, MIGA2, BCAT2, ATP5F1D, SPSB3, PIN1,
VCAM1, JPH2, CKAP4, ZNF768, ZNF358, DOK7, CRIP2, NDUFS8, FAM3A, REPIN1, FAM131C, PWWP2B, TLE2, ECI1, MRPL38, VEGFB, CYC1, SGTA, COMTD1, ARRDC1, PPP2R3B, SMARCA5, MIB2, TFEB, TRIM28,
PRRC2B, HIGD2A, HSF1, ANTKMT, NECAB3, TMEM201, ZNF853, CS, FBXW5, RPP25L, MCRIP1, APBB1, HSPB1, ROGDI, EEFSEC, ANKRD9, SELENOW, NRTN, TMEM129, PXMP2, KCNH2, REX1BD, DCXR, MRPL28, MRPL12,
EEF1A2, MAF1, NDUFA11, NDUFB11, FITM1, DGCR6L, HEXD, ZNF219, MBD3, DMAC2, CIAO3, NUDT16L1, MZT2B, PRADC1, RABEP2, FBXL15, GTPBP6, AURKAIP1, ABHD8, GPSM1, USF2, VPS28, DYNC2I2, ENTPD6, ST3GAL3,
PMPCA, PROB1, PNMT, PDXP, SELENOO, NDUFB7, R3HCC1, UGP2, NDUFAF3, CCDC106, GAMT, NDUFB8, LMNA, PHB2, ASB2, ZFTRAF1, ABHD17A, RTL8C, B4GAT1, THAP4, SCAND1, KLHL30, ZBTB42, ATP5MC2, MZT2A,
AC007325.4, ATP5MC1, RNF208, PRDX2, PLPP7, ABHD14A, MRPL41, LRP3, IRF2BP1, POLRMT, SHARPIN, RILP, COQ8B, SDR39U1, HACL2, YJU2B, CASKIN2, HSPBP1, ACADS, SLC25A11, MRPS26, TMEM205, HDAC5, TOM1, MACROD1,
NDUFA13, C8orf82, KLHDC3, MCRS1, PTP4A3, ALDH4A1, SSNA1, MRPL23, SIVA1, MYL3, ACAP3, DPP7, SRF, FXYD1, CDC34, CLUH, CRAT, THRA, ZER1, MCAT, ZNF865, IDH2, MRPS24, SCRN2, BCKDHA,
CH507-9B2.3, PANK4, SH2B1, RGL2, ERCC1, MRPL34, PHETA1, HDHD5, CIAO2B, POLD2, GBA2, RHOT2, TIMM17B, CUEDC2, TP53I13, IFRD1, FPGS, GLI4, STAT3, PAXX, PREB, TLE5, KLHDC8B, PLEKHH3, CRACR2B
